Organism: Sus scrofa
Source: Gene Ontology annotations
Aspect: biological process
Evidence codes: IBA biological aspect of ancestor

Genes annotated directly (1):
- GTF2H5 (general transcription factor IIH subunit 5): involved in, IBA

GO term: nucleotide-excision repair, preincision complex assembly
The aggregation, arrangement and bonding together of proteins on DNA to form the multiprotein complex involved in damage recognition, DNA helix unwinding, and endonucleolytic cleavage at the site of DNA damage. This assembly occurs before the phosphodiester backbone of the damaged strand is cleaved 3' and 5' of the site of DNA damage.
Identifier: GO:0006294
Synonyms: nucleotide-excision repair, preincision complex formation
Parent terms: is a protein-DNA complex assembly; part of nucleotide-excision repair
